Disease: developmental and epileptic encephalopathy 114
Species: Caenorhabditis elegans
Database: Alliance of Genome Resources disease annotations
Description: A developmental and epileptic encephalopathy that is characterized by moderately to severely impaired intellectual development, onset of epilepsy within the first 18 months of life, and a choreiform, dystonic, or dyskinetic movement disorder and that has material basis in heterozygous mutation in the SLC32A1 gene on chromosome 20q11.
Identifier: DOID:0051086
Synonyms: DEE114
Parent terms: is a autosomal dominant disease; is a developmental and epileptic encephalopathy
Evidence codes: IEA electronic annotation

Associated genes (1):
- unc-47 (Vesicular GABA transporter): implicated via orthology, IEA based on SLC32A1 (Hsa)
